Gene set: AGA
Species: Homo sapiens
Database: Harmonizome dataset Pathway Commons Protein-Protein Interactions
Description: aspartylglucosaminidase. Aspartylglucosaminidase is involved in the catabolism of N-linked oligosaccharides of glycoproteins. It cleaves asparagine from N-acetylglucosamines as one of the final steps in the lysosomal breakdown of glycoproteins. The lysosomal storage disease aspartylglycosaminuria is caused by a deficiency in the AGA enzyme. Alternatively spliced transcript variants have been identified. [provided by RefSeq, Jan 2010] (NCBI Entrez Gene Database, 175)
Link: http://www.ncbi.nlm.nih.gov/gene/175
Set type: interacting protein
Association: protein-protein associations from low-throughput or high-throughput protein-protein interaction data
Measurement: association by data aggregation

Genes (130):
- ADRA1B (adrenoceptor alpha 1B)
- AHSG (alpha 2-HS glycoprotein)
- ALB (albumin)
- AMPD3 (adenosine monophosphate deaminase 3)
- AP1M1 (adaptor related protein complex 1 subunit mu 1)
- AP4E1 (adaptor related protein complex 4 subunit epsilon 1)
- APOA1 (apolipoprotein A1)
- APOA2 (apolipoprotein A2)
- APOA4 (apolipoprotein A4)
- APOC1 (apolipoprotein C1)
- APOC2 (apolipoprotein C2)
- APOC3 (apolipoprotein C3)
- APOE (apolipoprotein E)
- ATM (ATM serine/threonine kinase)
- C4A (complement C4A (Chido/Rodgers blood group))
- CABLES1 (Cdk5 and Abl enzyme substrate 1)
- CACNA1I (calcium voltage-gated channel subunit alpha1 I)
- CAMTA1 (calmodulin binding transcription activator 1)
- CDC45 (cell division cycle 45)
- CDCP1 (CUB domain containing protein 1)
- CEP44 (centrosomal protein 44)
- CFB (complement factor B)
- CFD (complement factor D)
- CFH (complement factor H)
- CHKB (choline kinase beta)
- CLCA2 (chloride channel accessory 2)
- CNOT1 (CCR4-NOT transcription complex subunit 1)
- CRB1 (crumbs cell polarity complex component 1)
- CROT (carnitine O-octanoyltransferase)
- CST3 (cystatin C)
- DCD (dermcidin)
- DDB1 (damage specific DNA binding protein 1)
- DERL1 (derlin 1)
- DGKG (diacylglycerol kinase gamma)
- DICER1 (dicer 1, ribonuclease III)
- DMD (dystrophin)
- ETF1 (eukaryotic translation termination factor 1)
- EXOC6 (exocyst complex component 6)
- F2 (coagulation factor II, thrombin)
- F7 (coagulation factor VII)
- FBXO6 (F-box protein 6)
- FGA (fibrinogen alpha chain)
- FN1 (fibronectin 1)
- GABBR1 (gamma-aminobutyric acid type B receptor subunit 1)
- GARIN5B (golgi associated RAB2 interactor family member 5B)
- GCN1 (GCN1 activator of EIF2AK4)
- GFAP (glial fibrillary acidic protein)
- GJC2 (gap junction protein gamma 2)
- GRAP2 (GRB2 related adaptor protein 2)
- GSN (gelsolin)
- HBA2 (hemoglobin subunit alpha 2)
- HNF4A (hepatocyte nuclear factor 4 alpha)
- HP (haptoglobin)
- HPX (hemopexin)
- IGDCC4 (immunoglobulin superfamily DCC subclass member 4)
- IGF2R (insulin like growth factor 2 receptor)
- IGHG1 (immunoglobulin heavy constant gamma 1 (G1m marker))
- IGKC (immunoglobulin kappa constant)
- ITGA2 (integrin subunit alpha 2)
- ITGB5 (integrin subunit beta 5)
- ITIH1 (inter-alpha-trypsin inhibitor heavy chain 1)
- JARID2 (jumonji and AT-rich interaction domain containing 2)
- KCNMA1 (potassium calcium-activated channel subfamily M alpha 1)
- KIAA0232 (KIAA0232)
- KLK3 (kallikrein related peptidase 3)
- KRT1 (keratin 1)
- KRT10 (keratin 10)
- KRT13 (keratin 13)
- KRT14 (keratin 14)
- KRT16 (keratin 16)
- KRT5 (keratin 5)
- KRT6A (keratin 6A)
- KRT6B (keratin 6B)
- KRT9 (keratin 9)
- LAT (linker for activation of T cells)
- LDB3 (LIM domain binding 3)
- MIA2 (MIA SH3 domain ER export factor 2)
- MYL4 (myosin light chain 4)
- MYLK3 (myosin light chain kinase 3)
- NCOA3 (nuclear receptor coactivator 3)
- NLRC4 (NLR family CARD domain containing 4)
- NPHS1 (NPHS1 adhesion molecule, nephrin)
- OBSL1 (obscurin like cytoskeletal adaptor 1)
- OR2T6 (olfactory receptor family 2 subfamily T member 6)
- OR3A2 (olfactory receptor family 3 subfamily A member 2)
- OR8D2 (olfactory receptor family 8 subfamily D member 2)
- PALB2 (partner and localizer of BRCA2)
- PCDH1 (protocadherin 1)
- PCED1B (PC-esterase domain containing 1B)
- PDE4B (phosphodiesterase 4B)
- PDZRN4 (PDZ domain containing ring finger 4)
- PEG3 (paternally expressed 3)
- PF4V1 (platelet factor 4 variant 1)
- PHC3 (polyhomeotic homolog 3)
- PLA2G4F (phospholipase A2 group IVF)
- PLAG1 (PLAG1 zinc finger)
- PPBP (pro-platelet basic protein)
- PRSS3 (serine protease 3)
- PRSS3P2 (PRSS3 pseudogene 2)
- QTRT2 (queuine tRNA-ribosyltransferase accessory subunit 2)
- RANBP2 (RAN binding protein 2)
- RANBP3 (RAN binding protein 3)
- RESF1 (retroelement silencing factor 1)
- RLF (RLF zinc finger)
- RYR2 (ryanodine receptor 2)
- SACS (sacsin molecular chaperone)
- SCAF1 (SR-related CTD associated factor 1)
- SCN5A (sodium voltage-gated channel alpha subunit 5)
- SERPING1 (serpin family G member 1)
- SETX (senataxin)
- SGO2 (shugoshin 2)
- SH3BP5 (SH3 domain binding protein 5)
- SLA2 (Src like adaptor 2)
- SLC1A5 (solute carrier family 1 member 5)
- SLC25A13 (solute carrier family 25 member 13)
- SLC9A8 (solute carrier family 9 member A8)
- SORBS3 (sorbin and SH3 domain containing 3)
- SPAST (spastin)
- SPATA31A7 (SPATA31 subfamily A member 7)
- ST13 (ST13 Hsp70 interacting protein)
- THRAP3 (thyroid hormone receptor associated protein 3)
- TIAM1 (TIAM Rac1 associated GEF 1)
- TLN2 (talin 2)
- TRAPPC11 (trafficking protein particle complex subunit 11)
- TSC22D1 (TSC22 domain family member 1)
- TTN (titin)
- TTPAL (alpha tocopherol transfer protein like)
- TTR (transthyretin)
- ZNF232 (zinc finger protein 232)
- ZNF292 (zinc finger protein 292)
